Haplochromis burtoni: curated Gene Ontology annotations
Source: UniProt-GOA
Evidence codes: ISS sequence or structural similarity; NAS non-traceable author statement

PCNA-p21 complex (cellular component, GO:0070557)
- pcna (DNA sliding clamp PCNA): part of, ISS

extracellular region (cellular component, GO:0005576)
- gnrh1 (Progonadoliberin-1): located in, NAS PMID:9843638; located in, ISS
- gnrh2 (Progonadoliberin-2): located in, ISS
- gnrh3 (Progonadoliberin-3): located in, ISS

nucleus (cellular component, GO:0005634)
- pcna: located in, ISS

translesion synthesis (biological process, GO:0019985)
- pcna: involved in, ISS

gonadotropin hormone-releasing hormone activity (molecular function, GO:0005183)
- gnrh1: enables, NAS PMID:9843638
